exoribonuclease II activity
Rattus norvegicus, Gene Ontology annotations

Catalysis of the reaction: RNA + H2O = 5'-phosphomononucleotides. Cleaves RNA in the 3' to 5' direction.

Identifier: GO:0008859
Synonyms: RNase II activity
Parent terms: is a 3'-5'-RNA exonuclease activity
Aspect: molecular function
Evidence codes: IEA electronic annotation; ISO sequence orthology; ISS sequence or structural similarity

Genes annotated directly (3):
- Dis3l (DIS3-like exosome 3'-5' exoribonuclease): enables, IEA; ISS; ISO
- Eri1 (exoribonuclease 1): enables, IEA; ISS; ISO
- Helz2 (helicase with zinc finger 2): enables, IEA; ISO
